# alpha-glucan, water dikinase activity

Organism: Arabidopsis thaliana
Source: Gene Ontology annotations
Aspect: molecular function
Evidence codes: IBA biological aspect of ancestor; IEA electronic annotation; IMP mutant phenotype; TAS traceable author statement

Catalysis of the reaction: [(1->4)-alpha-D-glucosyl](n) + n ATP + n H2O = [(1->4)-6-phospho-alpha-D-glucosyl](n) + n AMP + 2n H+ + n phosphate.

Genes annotated directly (2):
- SEX1 (Pyruvate phosphate dikinase, PEP/pyruvate binding domain-containing protein): enables, IMP PMID:11487701; TAS PMID:15894744; IMP PMID:16914145; IEA; 1 more
- PWD: enables, IEA; IBA

Identifier: GO:0050521
Synonyms: a-glucan, water dikinase activity
Parent terms: is a kinase activity; is a phosphotransferase activity, paired acceptors
